Organism: Homo sapiens
Source: Probes & Drugs

Targets (4):
- ADORA1 (adenosine A1 receptor): antagonist; biochemical pActivity 5.6; cellular pActivity 5.6
- ADORA2A (adenosine A2a receptor): antagonist; biochemical pActivity 8.06; cellular pActivity 8.27
- ADORA2B (adenosine A2b receptor): antagonist; biochemical pActivity 5.27
- ADORA3 (adenosine A3 receptor): antagonist; biochemical pActivity 5.0

Compound: MSX-2
